GO term: metanephric proximal tubule development
Species: Gallus gallus
Database: Gene Ontology annotations
Description: The process whose specific outcome is the progression of the metanephric proximal tubule over time, from its formation to the mature structure. The metanephric proximal tubule is a metanephric nephron tubule that connects Bowman's capsule to the descending thin limb of the loop of Henle in the metanephros. It has a brush border epithelial morphology.
Identifier: GO:0072237
Parent terms: is a proximal tubule development; is a metanephric nephron tubule development
Child terms with annotated genes: metanephric proximal convoluted tubule development (1); metanephric proximal straight tubule development (1)
Aspect: biological process
Evidence codes: IEA electronic annotation

Genes annotated directly (1):
- PKD1 (polycystin 1, transient receptor potential channel interacting): involved in, IEA

Further genes annotated to more specific terms (1):
AQP1
